# calcium/calmodulin-dependent protein kinase activity

Organism: Caenorhabditis elegans
Source: Gene Ontology annotations
Aspect: molecular function
Evidence codes: IBA biological aspect of ancestor; IDA direct assay; IEA electronic annotation

Calmodulin-dependent catalysis of the reactions: ATP + a protein serine = ADP + protein serine phosphate; and ATP + a protein threonine = ADP + protein threonine phosphate. This activity require the presence of calcium-bound calmodulin.

Genes annotated directly (6):
- unc-43 (Calcium/calmodulin-dependent protein kinase II association-domain domain-containing protein;Calcium/calmodulin-dependent protein kinase type II): enables, IDA PMID:16079277; IDA PMID:20139983; IDA (has input daf-16) PMID:23805378; IDA (has input drp-1) PMID:26124107; 3 more
- cmk-1 (Calcium/calmodulin-dependent protein kinase type 1): enables, IDA PMID:10428833; IDA (has input tax-6) PMID:40305390; IEA; IBA
- mnk-1 (MAP kinase-interacting serine/threonine-protein kinase mnk-1): enables, IBA
- ckk-1 (Calcium/calmodulin-dependent protein kinase kinase): enables, IDA PMID:10336483; IDA (has input cmk-1) PMID:10428833; IEA
- mak-2 (MAP kinase-activated protein kinase mak-2): enables, IBA
- mak-1 (MAP kinase-activated protein kinase mak-1): enables, IBA

Further genes annotated to more specific terms (2):
efk-1, phkg-1

Identifier: GO:0004683
Synonyms: Ca2+/CaM-dependent kinase activity; calcium- and calmodulin-dependent protein kinase activity; calmodulin regulated protein kinase activity; calmodulin-dependent protein kinase activity
Parent terms: is a protein serine/threonine kinase activity
Child terms with annotated genes: elongation factor-2 kinase activity (1); phosphorylase kinase activity (1)
